Organism: Drosophila melanogaster
Source: Alliance of Genome Resources disease annotations
Evidence codes: IEA electronic annotation

Associated genes (2):
- Ser (Serrate): implicated via orthology, IEA based on JAG1 (Hsa), Jag1 (Mmu)
- N (Notch): implicated via orthology, IEA based on NOTCH2 (Hsa)

Disease: Alagille syndrome
A liver disease that is characterized by an accumulation of bile in the liver resulting from a reducted number of liver small bile ducts.
Identifier: DOID:9245
Synonyms: AHD; Alagille's syndrome; Alagille-Watson syndrome; ALGS; arteriohepatic dysplasia; Arteriohepatic Dysplasia (AHD)
Parent terms: is a congenital heart disease; is a intrahepatic cholestasis; is a syndrome; is a Multiple Abnormalities
